# UUCUGCA

Organism: Rattus norvegicus
Source: miEAA, miRBase Seed family mature

microRNAs (1):
rno-miR-544-3p
